# Osteofibrous Dysplasia

Organism: Homo sapiens
Source: Rat Genome Database disease ontology annotations
Evidence codes: EXP inferred from experiment; IAGP association of genotype and phenotype

Genes annotated directly (1):
- MET (MET proto-oncogene, receptor tyrosine kinase): EXP from CTD; IAGP from ClinVar; IAGP from ClinVar PMID:10327054; 5 more | susceptibility, IAGP from OMIM

Identifier: DOID:9002127
Synonyms: bowing of tibia with pseudarthrosis and pectus excavatum; OFD; OSFD
Parent terms: is a bone development disease; is a Funnel Chest; is a Pseudarthrosis; is a Lower Extremity Deformities, Congenital
